# bupropion

Organism: Homo sapiens
Source: DSigDB
Evidence: approved drug, PubChem bioassay activity

Targets (11):
- CHRNA1 (cholinergic receptor nicotinic alpha 1 subunit): IC50 7.9 uM
- CHRNA3 (cholinergic receptor nicotinic alpha 3 subunit): IC50 1.0 uM; IC50 1.8 uM
- CHRNA4 (cholinergic receptor nicotinic alpha 4 subunit): IC50 12.0 uM; IC50 15.0 uM
- CHRNB1 (cholinergic receptor nicotinic beta 1 subunit): IC50 7.9 uM
- CHRNB2 (cholinergic receptor nicotinic beta 2 subunit): IC50 1.0 uM; IC50 12.0 uM
- CHRNB4 (cholinergic receptor nicotinic beta 4 subunit): IC50 1.8 uM; IC50 12.0 uM; IC50 15.0 uM
- CHRND (cholinergic receptor nicotinic delta subunit): IC50 7.9 uM
- CHRNG (cholinergic receptor nicotinic gamma subunit): IC50 7.9 uM
- CYP2C19 (cytochrome P450 family 2 subfamily C member 19): IC50 1.9983 uM
- SLC6A2 (solute carrier family 6 member 2): IC50 0.443 uM; IC50 1.85 uM; Ki 6.97 uM
- SLC6A3 (solute carrier family 6 member 3): Ki 0.441 uM; IC50 0.658 uM; IC50 0.66 uM; Ki 0.871 uM
